# mono-ADP-D-ribose binding

Organism: Danio rerio
Source: Gene Ontology annotations
Aspect: molecular function
Evidence codes: IDA direct assay

Binding to monomeric ADP-D-ribose, an ADP-aldose having ribose as the aldose fragment.

Genes annotated directly (1):
- trpm2 (transient receptor potential cation channel, subfamily M, member 2): enables, IDA PMID:30250252

Identifier: GO:0072571
Synonyms: mADPr binding
Parent terms: is a ADP-D-ribose binding
